# Mbd1 (methyl-CpG binding domain protein 1)

Organism: Mus musculus
Source: TFLink, small-scale evidence

Targets (2):
- Fgf2 (fibroblast growth factor 2): inferred by curator [TRRUST]; PMID 29087512, 18689796
- Htr2c (5-hydroxytryptamine (serotonin) receptor 2C): inferred by curator [TRRUST]; PMID 18385101, 29087512
